Organism: Homo sapiens
Source: miEAA, GO Annotations indirect mature

microRNAs (103):
- hsa-miR-7151-3p
- hsa-miR-501-5p
- hsa-miR-520g-3p
- hsa-miR-544b
- hsa-miR-6514-3p
- hsa-miR-1250-3p
- hsa-miR-16-5p
- hsa-miR-211-5p
- hsa-miR-3658
- hsa-miR-20a-5p
- hsa-miR-153-5p
- hsa-miR-7162-3p
- hsa-miR-212-5p
- hsa-miR-4755-5p
- hsa-miR-129-5p
- hsa-miR-370-3p
- hsa-miR-5581-3p
- hsa-miR-17-5p
- hsa-miR-373-3p
- hsa-miR-186-3p
- hsa-miR-520h
- hsa-miR-520a-3p
- hsa-miR-619-5p
- hsa-miR-6716-5p
- hsa-miR-6869-3p
- hsa-miR-8063
- hsa-miR-6847-3p
- hsa-miR-4517
- hsa-miR-4322
- hsa-miR-6789-3p
- hsa-miR-623
- hsa-miR-520b-3p
- hsa-miR-3074-5p
- hsa-miR-500a-5p
- hsa-miR-4284
- hsa-miR-7856-5p
- hsa-miR-551b-5p
- hsa-miR-6849-3p
- hsa-miR-3622a-3p
- hsa-miR-106b-5p
- hsa-miR-7977
- hsa-miR-3667-3p
- hsa-miR-4786-5p
- hsa-miR-4438
- hsa-miR-1298-5p
- hsa-miR-378a-3p
- hsa-miR-6506-5p
- hsa-miR-34a-5p
- hsa-miR-155-5p
- hsa-miR-302b-3p
- hsa-miR-302c-3p
- hsa-miR-4296
- hsa-miR-302a-3p
- hsa-miR-204-5p
- hsa-miR-93-5p
- hsa-miR-6893-3p
- hsa-miR-5006-3p
- hsa-miR-548c-3p
- hsa-miR-4433a-3p
- hsa-miR-1229-3p
- hsa-miR-1324
- hsa-miR-4258
- hsa-miR-197-3p
- hsa-miR-6877-5p
- hsa-miR-5589-5p
- hsa-miR-4707-3p
- hsa-miR-6778-3p
- hsa-miR-4265
- hsa-miR-520c-3p
- hsa-miR-519d-3p
- hsa-miR-3156-5p
- hsa-miR-1272
- hsa-miR-6744-3p
- hsa-miR-6811-3p
- hsa-miR-150-5p
- hsa-miR-302d-3p
- hsa-miR-5089-5p
- hsa-miR-4668-5p
- hsa-miR-4698
- hsa-miR-4293
- hsa-miR-20b-5p
- hsa-miR-335-5p
- hsa-miR-4768-3p
- hsa-miR-299-3p
- hsa-miR-520d-3p
- hsa-miR-194-3p
- hsa-miR-4666b
- hsa-miR-24-3p
- hsa-miR-6878-3p
- hsa-miR-302e
- hsa-miR-3622b-3p
- hsa-miR-372-3p
- hsa-miR-512-3p
- hsa-miR-4757-5p
- hsa-miR-526b-3p
- hsa-miR-4731-5p
- hsa-miR-6781-5p
- hsa-miR-106a-5p
- hsa-miR-1322
- hsa-miR-3938
- hsa-miR-214-5p
- hsa-miR-520e-3p
- hsa-miR-33a-5p

microRNA set: carnitine shuttle (GO:0006853)
